iModulon: Formaldehyde iModulon
Species: Escherichia coli K-12 MG1655
Database: iModulonDB, dataset modulome
Regulator: FrmR
Function: Formaldehyde detoxification/catabolism
Category: Redox Stress
Overlap with the known regulon: precision 100%, recall 100%
Method: independent component analysis of an RNA expression compendium
Expression variance explained: 0.12%

Member genes:
- frmB (b0355): S-formylglutathione hydrolase FrmB [Function unknown]
- frmA (b0356): S-(hydroxymethyl)glutathione dehydrogenase [Energy production and conversion]
- frmR (b0357): DNA-binding transcriptional repressor FrmR [Transcription]
